Organism: Mus musculus
Source: Enrichr library Allen Brain Atlas
Set type: genes expressed above or below the brain average in a brain structure
Resource: http://www.brain-map.org/

Up-regulated or higher (301):
Irf6, Il9r, Rilp, Lamp2, Or51i1, Tmbim6, Abra, Dhrs7c, Fam184a, Klhl1, En1, Gch1, Plekhg1, Sycp1, Dera, Phospho2, Nup155, Sema4d, Eaf2, Or4k1, Ptpn7, Nudt1, Il13ra1, Nupr1, CYP2F1,
Spats1, P2rx1, Nrap, Vwa1, Adamts2, Gast, Krt16, Lix1, Slitrk6, Slc10a1, P2rx3, Tiprl, Kcnd3, B3galt4, Slc6a3, Pglyrp1, Aldh1a1, Pla2r1, Arsk, Ttc23l, Ebf3, Tmprss11e, Tap2, Aldh1l2, Smpd2,
Agmat, Tlr6, Pycr2, Vash2, Tnfrsf17, Fank1, Ppp3r2, Jag1, Ncapg, Rnase12, C9ORF152, Macrod1, Batf3, Anxa1, Rabgap1l, Tmem132c, Npas1, F2r, Adcyap1, Gsta3, Gps1, Tacr3, Igf2, Pthlh, Actl9,
F13b, Baiap2l1, C1ORF158, Aspn, Lap3, Slc13a3, Arhgap6, Aldh1l1, Sema4b, Rhod, Syt9, Rbmx2, Gucy2c, Slc6a16, Lipa, Fgf21, Fam110c, Rbbp6, Il12a, Nfil3, Krt14, Etaa1, Cmbl, Ube3d, Igsf10,
Cln3, Piwil4, Ghsr, Nags, Casq1, Mynn, Ung, Fabp5, Lmo2, Tnnt1, Nox4, Fam161a, Xcr1, Clptm1l, Chrnb3, Wee2, Dpagt1, Olig1, C6ORF120, Or5a1, Chrna4, Ly96, P2ry10, Muc13, Has2,
Clu, Lbh, Habp2, Tbxas1, Arhgap24, Mpv17l2, Cpxm2, Gfra4, Pnpla2, Tpd52l1, Lgals3, Tmprss3, Ccdc7a, Abca1, Lcn8, Cwc15, Nutf2, Mfng, Sstr1, Rab38, Ctps1, CSHL1, Col11a1, Ggt1, Nsun4,
Dppa4, C6ORF211, Krt31, Cst8, Hmgcs2, Epx, Commd5, Wfdc5, Spats2l, Chrna5, Zswim1, Fgf3, Pitx2, Magohb, Slc6a11, Ctnna1, Vwce, Pip, Vwde, Slc44a4, Csrp1, Gk, Or51b6, Slc10a4, Qrich2,
Frmpd2, Ctxn2, Sirt3, Tor1b, Ddah1, Hcrt, Cxcl13, Pcdhb3, Lyzl4, Tspan2, Terb1, Vamp2, Carmil3, Art4, C2cd3, Hsf5, Zswim5, Iqcj, Vsx1, Rnase9, St6galnac1, Isl2, Zfhx3, Hdc, Dennd1b,
Pyy, Dnhd1, Pou4f3, Rab7b, Ddc, Capza1, Rhebl1, Kcnh6, Fbln1, Cfap251, Aadac, Drd2, Thumpd1, Rhcg, KIAA0355, Cd200r1, Myl6b, Rimklb, Amn, Iqck, Cgn, KIAA1804, Cdhr2, Cabyr, Ehf,
Chrm5, Cftr, Kcns3, Rab27a, Efcab5, Lrrc3b, Spns3, Ankrd1, Alppl2, Iapp, Shd, Prrt4, Cdk20, Itpripl1, Ret, Itgb6, Chaf1a, Actl7b, Bpifb3, Ttll3, Ly6g5b, Dlk1, Ntn1, Rchy1, Ldoc1,
Il1b, Lrch1, Slc18a2, Adgrv1, Plb1, Cd44, UGT1A4, Mageh1, Pmch, Lair1, SLCO1B3, Rgr, Foxr1, Sema3f, OR7A17, Crebzf, Tgfbr1, Sdc2, Surf6, Fgl2, Arhgap29, Hydin, Th, Krcc1, Aqp7,
Pbx3, Snai3, Slc25a24, Ydjc, Dnaaf19, Foxa1, Cdca7, Tdrd9, Gabrp, Lca5l, Nanos1, Fpr2, Pate2, Fah, Bace2, Mylk, Ly6d, Rnase4, Ntsr1, Riok2, Pms1, Itgae, Icam4, Retreg1, Dnpep,
Bet1

Down-regulated or lower (300):
Zfp609 Katnal2 Ralgps1 C11ORF91 Spata22 Tmem160 Greb1l Dmxl1 Galnt4 Mbip Tm2d2 Lemd3 Dusp9 Stk17b Rhbdl3 Wscd2 LOC100506944 Msl2 ZNF799 Kif21b Plac8l1 Polh Ift54 Endou Mettl4
Lcn6 Med10 Pard3b Slf1 Arl4d Bcorl1 Loxl2 Mia2 Pdia2 B3gnt7 Mpp7 Col27a1 Zfp771 Aass Pak6 C8ORF46 Exoc8 Cnot8 Abcg8 C17ORF59 Trim36 Sftpc Zc3h7b Dnase1l1 Rin3
Selenoi Cep55 Mcm7 Layn Trmt61a Npepl1 Tiparp Rps6ka5 Reln Pcdhgb7 Rnaseh1 Tbc1d22b Ppp1r2 Spry2 Slc13a1 Tsga10 Hoxa2 Slc30a7 Aoc3 Utp25 Hunk Bag4 Chst10 Midn Ccdc18
Srsf7 Cd72 Sun3 Slc35e4 C20ORF173 Il20 Kcp Metap1 Cpt1a Brcc3 C4ORF17 Apol8 Sycp3 Irf4 Dusp18 Abca13 Notum Slc2a10 Kcnab1 Psen2 Gng12 Hpgds Wdr12 Slc5a7 Ppargc1b
Arl11 Rbm15 Klrb1 Atl2 Npvf Odad1 Hdac4 Slc35d1 Ctsz Krt35 C9ORF117 Tbl1x Sall3 Psmd12 Tmem215 Jmjd1c Reg3a Ubl4a Sgo1 Ankrd35 Prdm10 Hand1 Psmd8 Trpv2 Fibcd1
Ascc3 Amt Tfap2b Kdm5c Sgcd Zfp516 Prlhr Mageb5 Gmeb2 Hebp2 Nagk Sh3pxd2a Tesk1 Sh3gl1 Atp5mc1 Dpep3 Socs3 Lrrc34 Rnf38 Susd2 Hgs Tmem74 Utrn Il21r Mapk4
Tbx10 Bcl11a Lims1 Mfsd11 Boc Zfp652 Atf6 C19ORF57 Tnfaip8 Gabpa Gmppb Rps6ka2 Pspn MORC2 Rasef Awat1 Pde1c Suox Taf11 Fsip1 Mybpc1 Foxi3 Gml Umodl1 Rev3l
Ctnna2 Map2k7 Celsr1 Ephx1 Mxd1 Psmb6 Bmp3 Phf5a Tnrc18 Phf7 Gucy2d Shc4 ZNF729 C9ORF173 Plpp5 Gipr C9ORF131 Mid1 KIAA1377 Tgm6 Laptm4b C1ORF115 Cdk6 Hecw1 Cyp24a1
Mbd4 Dusp4 Napa Vps45 Golga7b Kdm6a C10ORF71 Qtrt1 Septin2 Ca1 Adnp B3galt1 C2ORF81 Dpp3 Cenph Dnajb14 Lat2 Cic Rnf7 Krt20 Dlg5 Mllt6 ATP5J2-PTCD1 Zbtb6 Satb2
Zfp146 ZNF274 Znhit2 Pgap3 Mmut Net1 Cables1 Pla2g2f Ccdc34 Gstm2 Smurf2 Prdm16 Mindy4 Pex26 Rc3h1 Adra1a Prkx Pik3cb AMELY Msh5 Arl5b B3gnt2 Chek1 Ccdc117 H1f3
Taf5 Hgf Pcdhgb4 KIAA1324L C16ORF95 Polq Ptk7 Pycr1 Dedd2 Smarca4 Folr1 Tmem190 Hmbs Myh9 Ap1ar Ttll4 Pcdhgb6 Apobr Rp2 E2f2 Dact1 C9ORF114 KIAA0101 Gpr176 Cklf
Zfp341 C9ORF9 LOC102288414 Bsdc1 Rnf19b Myo9b SIGLEC8 Nfam1 Prss22 Krt75 Nup153 Mphosph10 Sema3g Ccdc57 Nt5c1b Tmem237 Slco1c1 Neb Ss18 Pitpnm3 Ccl5 Col5a3 Zcchc3 CYP4F2 Gpam

Gene list: mantle zone of p3B
